Organism: Caenorhabditis elegans
Source: WormEnrichr
Each entry lists genes linked to the term through PubMed papers that mention both.

4-hydroxyproline metabolic process (GO:0019471): pdi-2, dpy-18, pdi-3, C14E2.4, phy-4, phy-3, phy-2
ATP-dependent chromatin remodeling (GO:0043044): daf-16, atx-2, athp-2, sao-1, swsn-2.2, ham-3, cdk-11.1, mel-28
ATP generation from ADP (GO:0006757): ddp-1, tin-9.1, tomm-7, ipla-1, exos-4.1, tin-10
DNA replication initiation (GO:0006270): cki-1, lig-4, cdt-1, cdc-6, mus-101, cul-4, mel-28
G-protein coupled glutamate receptor signaling pathway (GO:0007216): ser-5, npr-9, mod-5, F46C5.9, ser-7, glr-1
G-protein coupled receptor signaling pathway, coupled to cyclic nucleotide second messenger (GO:0007187): tax-4, kin-1, ins-1, unc-2, egl-19, daf-12, tax-2, gcy-14
GPI anchor biosynthetic process (GO:0006506): piga-1, gas-1, apy-1, erm-1, pigv-1, gpn-1, lon-2, phg-1
GPI anchor metabolic process (GO:0006505): piga-1, gas-1, apy-1, erm-1, pigv-1, gpn-1, lon-2, phg-1
Golgi organization (GO:0007030): dkf-1, tpst-1, tpst-2, igdb-2, sql-1, osm-3, F46C5.9, rol-6
MAPK cascade involved in axon regeneration (GO:1903616): goa-1, faah-1, egl-30, mek-1, F46C5.9, kgb-1, mlk-1
N-terminal peptidyl-methionine acetylation (GO:0017196): spr-1, ced-13, egl-1, daf-16, daf-31, hpl-1, natc-1, jmjd-1.2
N-terminal protein amino acid acetylation (GO:0006474): spr-1, daf-16, hpl-1, natc-1, jmjd-1.2
action potential (GO:0001508): daf-16, lev-8, unc-29, cav-1, egl-19, shk-1, unc-63
amide transport (GO:0042886): daf-16, mgl-3, folt-2, swip-10, folt-1, oct-2, oat-1
anterior/posterior axon guidance (GO:0033564): unc-6, mab-20, smp-2, smp-1, dgn-1
astral microtubule organization (GO:0030953): klp-18, dnc-2, mei-1, zyg-9, txl-1, txdc-9
axonogenesis (GO:0007409): unc-44, unc-33, unc-14, unc-51, sax-3, egl-17
barbed-end actin filament capping (GO:0051016): unc-78, eps-8, sos-1, cyk-1, gsnl-1
bicarbonate transport (GO:0015701): abts-1, cah-6, clh-1, nkcc-1, kcc-2, cah-1
calcium ion transmembrane transport (GO:0070588): tax-4, gcy-18, gcy-8, gcy-23, slo-1, tax-2, gcy-14
carboxylic acid transmembrane transport (GO:1905039): mgl-3, unc-47, casy-1, oct-2, oat-1
carnitine metabolic process (GO:0009437): daf-16, daf-2, akt-1, sir-2.1, sgk-1, daf-12, mev-1, slcr-46.3
cell cycle G1/S phase transition (GO:0044843): cki-1, cdc-25.1, lin-23, gld-1, bcat-1
cellular amide metabolic process (GO:0043603): npr-1, str-217, ges-1, npr-19, npr-32, cmd-1, nape-1
cellular polysaccharide biosynthetic process (GO:0033692): alfa-1, daf-2, sdn-1, rib-2, galt-1, lon-2
cellular polysaccharide catabolic process (GO:0044247): alfa-1, daf-2, sdn-1, rib-2, galt-1, lon-2
cellular response to carbon dioxide (GO:0071244): npr-1, tax-4, daf-16, tax-6, daf-7, cnb-1, tax-2
cellular response to insulin stimulus (GO:0032869): egl-4, dyn-1, osm-9, arr-1, casy-1
cellular transition metal ion homeostasis (GO:0046916): sur-7, gtl-1, gon-2, smf-2, smf-1, ttm-1, cdf-1, cdf-2
chloride ion homeostasis (GO:0055064): clh-3, aqp-8, clh-1, erm-1, avr-14, slo-2
dense core granule maturation (GO:1990502): cccp-1, unc-108, ric-19, tbc-8, rund-1
embryonic ectodermal digestive tract development (GO:0048611): tam-1, elt-7, pha-4, lin-26, unc-39, end-1, skn-1
embryonic ectodermal digestive tract morphogenesis (GO:0048613): tam-1, elt-7, pha-4, lin-26, unc-39, end-1, skn-1
endosome organization (GO:0007032): pkc-3, rabx-5, rab-10, ehbp-1, dyn-1, dnc-2, rab-5
epithelial cell migration (GO:0010631): pdi-2, vang-1, prkl-1, mig-5, chhy-1, vab-1, asp-6
establishment of protein localization to organelle (GO:0072594): ooc-3, mlc-4, ooc-5, par-3, nmy-2
fatty acid beta-oxidation using acyl-CoA dehydrogenase (GO:0033539): acs-2, let-721, acs-1, acox-1.1, K07C5.2, acox-1.2, fat-7, klf-3
fatty acid beta-oxidation using acyl-CoA oxidase (GO:0033540): acs-2, acs-1, acox-1.1, acox-1.2, fat-7, klf-3
fatty acid elongation, polyunsaturated fatty acid (GO:0034626): daf-16, elo-1, nhx-2, elo-2, pept-1
fluid transport (GO:0042044): exc-5, aqp-8, hda-4, cdc-42, rme-2, erm-1, lpr-1

Collection: GO Biological Process AutoRIF
